Disease: metachromatic leukodystrophy, late infantile form
Species: Homo sapiens
Database: GenCC gene-disease validity submissions
Identifier: MONDO:0017729

Genes (2):
- ARSA (arylsulfatase A): supportive (autosomal recessive, Orphanet) PMID:20301309
- PSAP (prosaposin): supportive (autosomal recessive, Orphanet) PMID:24478108
